Organism: Homo sapiens
Source: GenCC gene-disease validity submissions

Genes (1):
- XRCC2 (X-ray repair cross complementing 2): moderate (autosomal recessive, Ambry Genetics); limited (autosomal recessive, ClinGen) PMID:22232082 PMID:27208205; limited (autosomal recessive, Labcorp Genetics (formerly Invitae)) PMID:22232082 PMID:27208205; moderate (autosomal recessive, PanelApp Australia) PMID:11118202 PMID:22232082; 1 more

Disease: Fanconi anemia complementation group U
Identifier: MONDO:0014987
